Organism: Homo sapiens
Source: Harmonizome
Significance values for all gene-SNP pairs testing likelihood that SNP affects gene expression

LY6G5C (chr6_31691954_T_G_b38; SNP on Chromosome 6 (Genotype Tissue Expression, rs805282))
DACT2 (chr6_168322866_T_C_b38; SNP on Chromosome 6 (Genotype Tissue Expression, rs7770790))
SYK (chr9_90810813_C_T_b38; SNP on Chromosome 9 (Genotype Tissue Expression, rs2042984))
LRRC37A2 (chr17_45713035_A_G_b38; SNP on Chromosome 17 (Genotype Tissue Expression, rs79322350))
PGBD5 (chr1_230314003_T_C_b38; SNP on Chromosome 1 (Genotype Tissue Expression, rs12133101))
HLA-DQB2 (chr6_32655325_G_C_b38; SNP on Chromosome 6 (Genotype Tissue Expression, rs9273322))
TMEM245 (chr9_109067512_C_T_b38; SNP on Chromosome 9 (Genotype Tissue Expression, rs11794648))
GGT1 (chr22_24598329_T_C_b38; SNP on Chromosome 22 (Genotype Tissue Expression, rs6004193))
ANKRD34B, DHFR (chr5_80626530_C_A_b38; SNP on Chromosome 5 (Genotype Tissue Expression, rs1053136))
SMC6 (chr2_17781183_A_G_b38; SNP on Chromosome 2 (Genotype Tissue Expression, rs300168))
CRYZ (chr1_74726654_C_G_b38; SNP on Chromosome 1 (Genotype Tissue Expression, rs28796647))
SLC27A4 (chr9_128302043_C_T_b38; SNP on Chromosome 9 (Genotype Tissue Expression, rs7867338))
SMIM43 (chr4_121749533_C_T_b38; SNP on Chromosome 4 (Genotype Tissue Expression, rs56083871))
FARP1 (chr13_98464130_T_C_b38; SNP on Chromosome 13 (Genotype Tissue Expression, rs17574378))
GRIN2C (chr17_74858860_C_T_b38; SNP on Chromosome 17 (Genotype Tissue Expression, rs2683267))
DCAKD (chr17_45064266_C_T_b38; SNP on Chromosome 17 (Genotype Tissue Expression, rs6503415))
KANSL2 (chr12_48704325_T_C_b38; SNP on Chromosome 12 (Genotype Tissue Expression, rs2162317))
NINJ1 (chr9_93118772_C_T_b38; SNP on Chromosome 9 (Genotype Tissue Expression, rs13285107))
TAS2R43 (chr12_11128369_C_CT_b38; SNP on Chromosome 12 (Genotype Tissue Expression, rs11429547))
PMEL (chr12_55966094_C_T_b38; SNP on Chromosome 12 (Genotype Tissue Expression, rs2069391))
U2AF1L4 (chr19_35729529_A_G_b38; SNP on Chromosome 19 (Genotype Tissue Expression, rs66747537))
PRTG (chr15_55841691_C_G_b38; SNP on Chromosome 15 (Genotype Tissue Expression, rs11071228))
EXOSC6 (chr16_70348276_C_T_b38; SNP on Chromosome 16 (Genotype Tissue Expression, rs7192268))
RPSA (chr3_39422356_C_G_b38; SNP on Chromosome 3 (Genotype Tissue Expression, rs7613744))
FGFR4 (chr5_177086895_C_A_b38; SNP on Chromosome 5 (Genotype Tissue Expression, rs3135911))
MRPS26 (chr20_3045769_C_T_b38; SNP on Chromosome 20 (Genotype Tissue Expression, rs8184100))
CEP192 (chr18_13036035_T_G_b38; SNP on Chromosome 18 (Genotype Tissue Expression, rs10221326))
AKT1S1 (chr19_49880379_T_C_b38; SNP on Chromosome 19 (Genotype Tissue Expression, rs3745486))
ZNF266 (chr19_9433976_C_A_b38; SNP on Chromosome 19 (Genotype Tissue Expression, rs28653095))
TUBB8 (chr10_88058_C_G_b38; SNP on Chromosome 10 (Genotype Tissue Expression, rs4242802))

Collection: GTEx eQTL 2025
